Facies
Homo sapiens, DisGeNET, curated associations

UMLS: C0282631
Class: Organism Attribute

Associated genes (10):
- JAG1 (jagged canonical Notch ligand 1): score 0.30; CTD; 2 papers
- DNMT3A (DNA methyltransferase 3 alpha): score 0.30; CTD; 1 papers
- FMR1 (fragile X messenger ribonucleoprotein 1): score 0.30; CTD; 1 papers
- TBCE (tubulin folding cofactor E): score 0.30; CTD; 1 papers
- ADAMTSL2 (ADAMTS like 2): score 0.30; CTD; 1 papers
- MSL3 (MSL complex subunit 3): score 0.30; CTD; 1 papers
- AFF4 (ALF transcription elongation factor 4): score 0.30; CTD; 1 papers
- CHD8 (chromodomain helicase DNA binding protein 8): score 0.30; CTD; 1 papers
- CCBE1 (collagen and calcium binding EGF domains 1): score 0.30; CTD; 1 papers
- RAB40AL (RAB40A like): score 0.30; CTD; 1 papers
